Organism: Homo sapiens
Source: Enrichr library Virus-Host PPI P-HIPSTer 2020
Set type: human proteins that interact, or are predicted to interact, with a virus or viral protein
Resource: http://phipster.org/

Genes (12):
BRCA1 ELAVL1 PFAS SUMO2 UBC VCP YWHAB YWHAE YWHAG YWHAH YWHAQ YWHAZ

Set: Eastern equine encephalitis virus nsP2 protein
